Organism: Danio rerio
Source: Gene Ontology annotations
Aspect: molecular function
Evidence codes: IEA electronic annotation

Genes annotated directly (1):
- hpse: enables, IEA

GO term: heparanase activity
Catalysis of the endohydrolysis of (1->4)-beta-D-glycosidic bonds of heparan sulfate chains in heparan sulfate proteoglycan.
Identifier: GO:0030305
Parent terms: is a hydrolase activity, hydrolyzing O-glycosyl compounds
